# Congenital Limb Deformities

Organism: Homo sapiens
Source: Rat Genome Database disease ontology annotations
Further genes annotated only to more specific terms: 697
Evidence codes: EXP inferred from experiment; IAGP association of genotype and phenotype; ISO sequence orthology

Congenital structural deformities of the upper and lower extremities collectively or unspecified.

Genes annotated directly (20):
- GPC6 (glypican 6): EXP from CTD PMID:19481194
- TBX3 (T-box transcription factor 3): EXP from CTD PMID:9207801
- CHUK (component of inhibitor of nuclear factor kappa B kinase complex): EXP from CTD PMID:10195895
- SHH (sonic hedgehog signaling molecule): ISO PMID:15677727
- SALL1 (spalt like transcription factor 1): EXP from CTD PMID:16088922
- MIR17HG (miR-17-92a-1 cluster host gene): EXP from CTD PMID:21892160
- COL11A2 (collagen type XI alpha 2 chain): EXP from CTD PMID:16637051
- TGFB2 (transforming growth factor beta 2): EXP from CTD PMID:9217007
- BMP4 (bone morphogenetic protein 4): ISO PMID:17661743
- HOXD13 (homeobox D13): EXP from CTD PMID:8620844
- HAPLN1 (hyaluronan and proteoglycan link protein 1): EXP from CTD PMID:9988279
- IRF6 (interferon regulatory factor 6): EXP from CTD PMID:17041601; IAGP PMID:12219090
- HOXA11 (homeobox A11): EXP from CTD PMID:7596412
- SALL4 (spalt like transcription factor 4): EXP from CTD PMID:30067223
- TP63 (tumor protein p63): EXP from CTD PMID:10227294; IAGP PMID:20410354
- HOXD12 (homeobox D12): EXP from CTD PMID:19108020
- CACNA1C (calcium voltage-gated channel subunit alpha1 C): EXP from CTD PMID:15454078
- FGFR2 (fibroblast growth factor receptor 2): EXP from CTD PMID:10631169
- HOXD11 (homeobox D11): EXP from CTD PMID:7596412
- BMPR1B (bone morphogenetic protein receptor type 1B): IAGP PMID:14523231

Identifier: DOID:9006294
Synonyms: Congenital Limb Deformity; Congenital limb malformation
Parent terms: is a Musculoskeletal Abnormalities
Child terms with annotated genes: brachydactyly (115); ADULT syndrome (1); rapadilino syndrome (1); Adams-Oliver syndrome (7); Robinow syndrome (10); Feingold syndrome (1); Yunis-Varon syndrome (2); fetal encasement syndrome (1); Weill-Marchesani syndrome 3 (1); hereditary sensory neuropathy type 1E (1); hypochondroplasia (1); Neu-Laxova syndrome 1 (2); Peters plus syndrome (1); congenital limbs-face contractures-hypotonia-developmental delay syndrome (2); acromesomelic dysplasia 3 (1); split hand-foot malformation (11); acromicric dysplasia (5); postaxial acrofacial dysostosis (1); Kaufman oculocerebrofacial syndrome (1); Weyers acrofacial dysostosis (2); syndromic microphthalmia 6 (1); CHILD syndrome (1); Abruzzo-Erickson syndrome (1); syndactyly (98); polydactyly (136); thanatophoric dysplasia (6); Proteus syndrome (2); VACTERL association (23); Cardioacrofacial Dysplasia (2); Intellectual Developmental Disorder with Dysmorphic Facies, Seizures, and Distal Limb Anomalies (1); ENDOVE SYNDROME, LIMB-BRAIN TYPE (1); Ectromelia (13); Radiohumeral Fusions with Other Skeletal and Craniofacial Anomalies (1); NEURODEVELOPMENTAL DISORDER WITH DYSMORPHIC FACIES AND DISTAL SKELETAL ANOMALIES (1); Metaphyseal Anadysplasia (2); CHITAYAT SYNDROME (1); Limb-Mammary Syndrome (1); NEURODEVELOPMENTAL, JAW, EYE, AND DIGITAL SYNDROME (1); Congenital Upper Extremity Deformities (97); Atelosteogenesis Type 3 (1); Penttinen-Aula Syndrome (1); Arachnodactyly (43); Brachymorphism-Onychodysplasia-Dysphalangism Syndrome (1); Megalodactyly (1); B-Cell Immunodeficiency, Distal Limb Anomalies, and Urogenital Malformations (2); Lower Extremity Deformities, Congenital (397); Split-Foot Malformation with Mesoaxial Polydactyly (1)
